tRNA uridine(34) acetyltransferase activity
Xenopus tropicalis, Gene Ontology annotations

Catalysis of the reaction: acetyl-CoA + H2O + S-adenosyl-L-methionine + uridine(34) in tRNA = 5'-deoxyadenosine + carboxymethyluridine(34) in tRNA + CoA + 2 H+ + L-methionine.

Identifier: GO:0106261
Parent terms: is a acetyltransferase activity; is a catalytic activity, acting on a tRNA
Aspect: molecular function
Evidence codes: IEA electronic annotation; ISS sequence or structural similarity

Genes annotated directly (1):
- elp3 (elongator acetyltransferase complex subunit 3): enables, IEA; ISS
